brain stem glioma
Rattus norvegicus, Alliance of Genome Resources disease annotations

A brain stem cancer that is characterized by mass lesion of the brainstem, associated cranial nerve nuclei and long tracts, has material basis in abnormally proliferating cells, derives from glial cells.

Identifier: DOID:4202
Synonyms: brainstem neuroglial tumor
Parent terms: is a brain glioma; is a high grade glioma; is a brain stem cancer
Evidence codes: IEA electronic annotation

Associated genes (1):
- Pdgfra (platelet derived growth factor receptor alpha): marker via orthology, IEA based on PDGFRA (Hsa)
